GO term: cysteine desulfurase activity
Species: Dictyostelium discoideum
Database: Gene Ontology annotations
Description: Catalysis of the reaction: L-cysteine + [enzyme]-cysteine = L-alanine + [enzyme]-S-sulfanylcysteine.
Identifier: GO:0031071
Parent terms: is a sulfurtransferase activity
Aspect: molecular function
Evidence codes: IBA biological aspect of ancestor; IEA electronic annotation; ISS sequence or structural similarity

Genes annotated directly (1):
- DDB_G0279287 (cysteine desulfurase, mitochondrial precursor): enables, IEA; ISS; IBA
